Organism: Homo sapiens
Source: DSigDB
Evidence: text mining of abstracts

Genes named with it (1):
- GCK (glucokinase): PMID 22552359, 19747358, 22386416, 19594741, 22857983, 21440505

Compound: Fertilan
